# Enteropathy-associated T-cell lymphoma

Organism: Homo sapiens
Source: Enrichr library Rare Diseases GeneRIF Gene Lists
Set type: genes associated with a disease
Resource: https://www.ncbi.nlm.nih.gov/gene/about-generif

Genes (12):
MYO9B, TRD, SETD2, ITGAE, TRG, HLA-DQB1, TP53, ABCB1, TNFRSF8, BCL2, CD3G, TET2
